Organism: Mus musculus (genes given as human orthologs)
Source: Harmonizome dataset MPO Gene-Phenotype Associations
Set type: phenotype
Association: gene-phenotype associations from phenotyping studies of knockout mice
Measurement: association by various assays depending on phenotype

Genes (11):
ACVRL1, WASF2, MYCN, EPHB4, PIK3CA, EFNB2, NR2F2, DLL4, FLT4, RBPJ, GLI3

Gene set: abnormal anterior cardinal vein morphology
any structural anomaly of the two paired veins draining the cephalic part of the body (Mammalian Phenotype Ontology, MP_0004784)
Link: http://www.informatics.jax.org/searches/Phat.cgi?id=MP:0004784
